Organism: Rattus norvegicus
Source: Rat Genome Database disease ontology annotations
Evidence codes: ISO sequence orthology

Genes annotated directly (1):
- Nlrp1a (NLR family, pyrin domain containing 1A): ISO from OMIM; ISO from ClinVar PMID:25741868

Disease: Multiple Self-healing Palmoplantar Carcinoma
Identifier: DOID:9007939
Synonyms: CIDED; corneal intraepithelial dyskeratosis and ectodermal dysplasia; CORNEAL INTRAEPITHELIAL DYSKERATOSIS-PALMOPLANTAR HYPERKERATOSIS-LARYNGEAL DYSKERATOSIS SYNDROME; MSPC
Parent terms: is a keratoacanthoma; is a Skin Abnormalities; is a Conjunctival Neoplasms
